# Costochondritis

Organism: Homo sapiens
Source: Enrichr library PheWeb 2019
Set type: genes mapped to variants associated with a trait
Resource: http://pheweb.sph.umich.edu/

Genes (14):
- LTBP1 (latent transforming growth factor beta binding protein 1)
- DRD2 (dopamine receptor D2)
- PRKG1 (protein kinase cGMP-dependent 1)
- IRX6 (iroquois homeobox 6)
- TMPRSS12 (transmembrane serine protease 12)
- NOVA1 (NOVA alternative splicing regulator 1)
- SLC4A7 (solute carrier family 4 member 7)
- PMEPA1 (prostate transmembrane protein, androgen induced 1)
- HS3ST4 (heparan sulfate-glucosamine 3-sulfotransferase 4)
- SDHB (succinate dehydrogenase complex iron sulfur subunit B)
- CADPS (calcium dependent secretion activator)
- CARHSP1 (calcium regulated heat stable protein 1)
- PAX7 (paired box 7)
- CAPN8 (calpain 8)
